Signature: Leukemia_Payton09_37genes
Species: Homo sapiens
Database: GeneSigDB
Description: Table 3 M3-specific signature?s most dysregulated genes: comparison of microarray and nCounter fold changes and nCounter average signal  and
qRT-PCR validation
Tissue: Leukemia
Study organism: Human
Platform: affy_U133Plus2
Source paper: PMID 19451695, Table31

Genes (36):
ANXA8 BCL2A1 CD300A EBF3 FBLN1 FGF13 FGR GABRE HGF HK3 IGFBP2 ITGB2 JAML KCTD12 LRRC25 MS4A6A NCF2 NLRC4 NNMT NRIP1 P2RY13 PPARG PTGDS PTPRG S100A8
S100A9 S100B SIX3 SKAP2 SLC15A3 STAB1 TAFA5 TNFRSF1B TNFRSF4 TWIST1 VNN1
